# Apical_meristem

Organism: Homo sapiens
Source: Enrichr library Jensen TISSUES
Set type: genes or proteins expressed in a tissue or cell type
Resource: http://tissues.jensenlab.org/

Genes (12):
AKTIP, CHAF1A, CLPB, COG7, CTDP1, EIF1, NACA2, RPL27, WDR82, WFDC13, XPO5, ZCCHC17
